competing
Homo sapiens, Harmonizome dataset GeneRIF Biological Term Annotations

Set type: biological term
Association: gene-biological term associations from literature-supported statements describing functions of genes
Measurement: association by literature curation

Genes (112):
- ACE2 (angiotensin converting enzyme 2)
- ADAM17 (ADAM metallopeptidase domain 17)
- ADRB2 (adrenoceptor beta 2)
- AICDA (activation induced cytidine deaminase)
- ALOX15 (arachidonate 15-lipoxygenase)
- APP (amyloid beta precursor protein)
- AR (androgen receptor)
- ATMIN (ATM interactor)
- B3GALT5 (beta-1,3-galactosyltransferase 5)
- BACH1 (BTB domain and CNC homolog 1)
- BCL2 (BCL2 apoptosis regulator)
- BNIP1 (BCL2 interacting protein 1)
- BNIP3 (BCL2 interacting protein 3)
- CBY1 (chibby 1, beta catenin antagonist)
- CD226 (CD226 molecule)
- CD44 (CD44 molecule (IN blood group))
- CDH1 (cadherin 1)
- CHAF1B (chromatin assembly factor 1 subunit B)
- CHEK1 (checkpoint kinase 1)
- CIB1 (calcium and integrin binding 1)
- CLSPN (claspin)
- CRK (CRK proto-oncogene, adaptor protein)
- CTLA4 (cytotoxic T-lymphocyte associated protein 4)
- CXCL12 (C-X-C motif chemokine ligand 12)
- CXCR2 (C-X-C motif chemokine receptor 2)
- CXCR4 (C-X-C motif chemokine receptor 4)
- DCAF1 (DDB1 and CUL4 associated factor 1)
- DDAH1 (dimethylarginine dimethylaminohydrolase 1)
- DDX1 (DEAD-box helicase 1)
- E2F1 (E2F transcription factor 1)
- E2F6 (E2F transcription factor 6)
- ELAVL1 (ELAV like RNA binding protein 1)
- ERBB2 (erb-b2 receptor tyrosine kinase 2)
- ERBB4 (erb-b2 receptor tyrosine kinase 4)
- ERF (ETS2 repressor factor)
- FASLG (Fas ligand)
- FBP1 (fructose-bisphosphatase 1)
- FGF23 (fibroblast growth factor 23)
- GGA1 (golgi associated, gamma adaptin ear containing, ARF binding protein 1)
- GTF2I (general transcription factor IIi)
- HAMP (hepcidin antimicrobial peptide)
- HIRA (histone cell cycle regulator)
- HLA-A (major histocompatibility complex, class I, A)
- HOMER2 (homer scaffold protein 2)
- HOMER3 (homer scaffold protein 3)
- HOTAIR (HOX transcript antisense RNA)
- IDO1 (indoleamine 2,3-dioxygenase 1)
- IDO2 (indoleamine 2,3-dioxygenase 2)
- IFNB1 (interferon beta 1)
- IRF3 (interferon regulatory factor 3)
- ISG15 (ISG15 ubiquitin like modifier)
- ITCH (itchy E3 ubiquitin protein ligase)
- JUN (Jun proto-oncogene, AP-1 transcription factor subunit)
- KHSRP (KH-type splicing regulatory protein)
- LPA (lipoprotein(a))
- LRP1 (LDL receptor related protein 1)
- MAML1 (mastermind like transcriptional coactivator 1)
- MDM2 (MDM2 proto-oncogene)
- MDM4 (MDM4 regulator of p53)
- MIR122 (microRNA 122)
- MIR331 (microRNA 331)
- MMP2 (matrix metallopeptidase 2)
- NCOR1 (nuclear receptor corepressor 1)
- NCOR2 (nuclear receptor corepressor 2)
- NFATC2 (nuclear factor of activated T cells 2)
- NOTCH1 (notch receptor 1)
- NR3C1 (nuclear receptor subfamily 3 group C member 1)
- NR5A1 (nuclear receptor subfamily 5 group A member 1)
- PCNA (proliferating cell nuclear antigen)
- PCOLCE (procollagen C-endopeptidase enhancer)
- PEA15 (proliferation and apoptosis adaptor protein 15)
- PHF2 (PHD finger protein 2)
- PHF8 (PHD finger protein 8)
- PLCG1 (phospholipase C gamma 1)
- PLCG2 (phospholipase C gamma 2)
- PPP1CA (protein phosphatase 1 catalytic subunit alpha)
- PRKCD (protein kinase C delta)
- PRKD1 (protein kinase D1)
- PTGS2 (prostaglandin-endoperoxide synthase 2)
- PTK2 (protein tyrosine kinase 2)
- PTPN11 (protein tyrosine phosphatase non-receptor type 11)
- RAF1 (Raf-1 proto-oncogene, serine/threonine kinase)
- RB1 (RB transcriptional corepressor 1)
- RBM5 (RNA binding motif protein 5)
- RELA (RELA proto-oncogene, NF-kB subunit)
- RPS3 (ribosomal protein S3)
- RXRA (retinoid X receptor alpha)
- SCGB1A1 (secretoglobin family 1A member 1)
- SLC15A1 (solute carrier family 15 member 1)
- SNAI1 (snail family transcriptional repressor 1)
- SNAP25 (synaptosome associated protein 25)
- SNRNP70 (small nuclear ribonucleoprotein U1 subunit 70)
- SPRY2 (sprouty RTK signaling antagonist 2)
- SRSF2 (serine and arginine rich splicing factor 2)
- SRSF5 (serine and arginine rich splicing factor 5)
- SRSF9 (serine and arginine rich splicing factor 9)
- SUV39H1 (SUV39H1 histone lysine methyltransferase)
- SYT1 (synaptotagmin 1)
- TIGIT (T cell immunoreceptor with Ig and ITIM domains)
- TMPRSS2 (transmembrane serine protease 2)
- TNFRSF10A (TNF receptor superfamily member 10a)
- TNFRSF10B (TNF receptor superfamily member 10b)
- TNFSF14 (TNF superfamily member 14)
- TOP2A (DNA topoisomerase II alpha)
- TP53 (tumor protein p53)
- TP53BP2 (tumor protein p53 binding protein 2)
- TRPC3 (transient receptor potential cation channel subfamily C member 3)
- U2AF2 (U2 small nuclear RNA auxiliary factor 2)
- VAV2 (vav guanine nucleotide exchange factor 2)
- WWOX (WW domain containing oxidoreductase)
- YAP1 (Yes1 associated transcriptional regulator)
- ZFAND5 (zinc finger AN1-type containing 5)
